autophagy of nucleus (GO:0044804)
Caenorhabditis elegans, WormEnrichr library GO Biological Process 2018

Set type: genes annotated to a Gene Ontology biological process

Genes (11):
atg-3 atg-4.1 atg-2 atg-18 epg-6 epg-7 atg-5 atg-9 atg-7 lgg-3 atg-13
